Organism: Macaca mulatta
Source: Gene Ontology annotations
Aspect: molecular function
Evidence codes: IBA biological aspect of ancestor; IEA electronic annotation

Genes annotated directly (4):
- SFXN1 (sideroflexin 1): enables, IEA
- SLC1A4 (solute carrier family 1 member 4): enables, IBA; IEA
- SFXN3 (sideroflexin 3): enables, IEA
- SLC38A5 (solute carrier family 38 member 5): enables, IEA

GO term: L-serine transmembrane transporter activity
Enables the transfer of L-serine from one side of a membrane to the other. L-serine is the L-enantiomer of 2-amino-3-hydroxypropanoic acid.
Identifier: GO:0015194
Parent terms: is a L-amino acid transmembrane transporter activity
